Disease: autosomal dominant intellectual developmental disorder 75
Species: Caenorhabditis elegans
Database: Alliance of Genome Resources disease annotations
Description: An autosomal dominant intellectual developmental disorder that has material basis in heterozygous mutation in the DHX9 gene on chromosome 1q25.
Identifier: DOID:0061048
Synonyms: DHX9-RELATED DISORDER; MRD75
Parent terms: is a autosomal dominant intellectual developmental disorder
Evidence codes: IEA electronic annotation

Associated genes (1):
- rha-1 (ATP-dependent RNA helicase A;RNA helicase): implicated via orthology, IEA based on DHX9 (Hsa)
